# WAY-334197

Organism: Homo sapiens
Source: Probes & Drugs

Targets (9):
- ALDH1A1 (aldehyde dehydrogenase 1 family member A1): biochemical pActivity 6.0
- CYP1A2 (cytochrome P450 family 1 subfamily A member 2): biochemical pActivity 4.9
- CYP2C19 (cytochrome P450 family 2 subfamily C member 19): biochemical pActivity 5.5
- CYP2C9 (cytochrome P450 family 2 subfamily C member 9): biochemical pActivity 5.4
- CYP3A4 (cytochrome P450 family 3 subfamily A member 4): biochemical pActivity 5.05
- FTL (ferritin light chain): biochemical pActivity 4.6
- HTT (huntingtin): biochemical pActivity 4.45
- POLB (DNA polymerase beta): biochemical pActivity 4.25
- RORC (RAR related orphan receptor C): biochemical pActivity 5.15
